Organism: Xenopus tropicalis
Source: Alliance of Genome Resources disease annotations
Evidence codes: IEA electronic annotation

Associated genes (1):
- usp9x (ubiquitin specific peptidase 9 X-linked): implicated via orthology, IEA based on USP9X (Hsa)

Disease: female-restricted syndromic X-linked intellectual disability 99
A syndromic X-linked intellectual disability characterized by delayed psychomotor development, mild to moderate intellectual disability, and a wide range of additional congenital anomalies that has material basis in heterozygous mutation in the USP9X gene on chromosome Xp11.4.
Identifier: DOID:0112025
Synonyms: MRXS99F; syndromic X-linked intellectual developmental disorder 99, female-restricted; syndromic X-linked mental retardation 99, female-restricted; X-linked female restricted facial dysmorphism-short stature-choanal atresia-intellectual disability
Parent terms: is a syndromic X-linked intellectual disability; is a X-linked dominant disease
